Gene list: pcg protein complex
Species: Homo sapiens
Database: Harmonizome dataset COMPARTMENTS Text-mining Protein Localization Evidence Scores
Description: A chromatin-associated multiprotein complex containing Polycomb Group proteins. In Drosophila, Polycomb group proteins are involved in the long-term maintenance of gene repression, and PcG protein complexes associate with Polycomb group response elements (PREs) in target genes to regulate higher-order chromatin structure. (Gene Ontology, GO_0031519)
Set type: cellular component
Association: protein-cellular component associations from automated text-mining of biomedical literature
Measurement: association by text-mining

Genes (200):
PRC1, EZH2, BMI1, SUZ12, ASXL1, RING1, PCGF2, CBX7, EED, RNF2, H3-7, H3-3B, H3-3A, CBX8, RYBP, CBX4, PHC1, CBX2, MTF2, JARID2, H2AJ, H2AC14, H2AC7, H2AC12, H2AC17,
H2AC11, YY1, CBX6, MACROH2A2, H2AC4, H2AC8, H2AZ2, H2AB1, H2AB2, MACROH2A1, SCML2, KDM2B, L3MBTL2, L3MBTL1, PHF19, PCGF1, E2F6, PCGF6, SFMBT1, H2AC20, H2AC19, H2AC18, MBTD1, CDKN2A, DNAJC2,
EZH1, AEBP2, SCMH1, YAF2, HOXA9, KDM6A, FOXK2, ZNF484, PHF1, PHC2, KDM6B, KDM5B, HOXD4, ASXL3, EPC1, DNMT3B, ASXL2, NANOG, MLLT3, SSX1, ME3, HOXD11, MBD6, RIPPLY3, RNF8,
KMT2A, PLPPR4, L3MBTL3, UIMC1, HOXB9, SS18, DNMT1, BCOR, CDX4, KIF20B, BRWD1, FAM170A, SOX2, TRIM27, HOXD9, NMRAL1, PJA1, USP37, PRKN, SSX4, SSX4B, ASH1L, SUV39H1, PHC3, EN2,
SLBP, ZFP42, HOXD12, NFRKB, GATA6, PIAS2, BRCA1, USP11, OGT, DOT1L, PRMT8, TAF6, CDYL, HDAC1, SOX21, HACL1, MLLT1, RUVBL2, ENSA, MIR214, USP7, KMT2B, FAXDC2, HOXB8, SETDB1,
LGALS4, MAGEA1, BAP1, CASP8AP2, KAT6A, PARP3, MOV10, H4C8, H4C9, PBX1, H4C5, H4C11, H4C12, H4C4, H4C1, H4C2, H4C3, H4C15, H4C6, H4C13, H4C14, H4C16, KCNQ1, DDX53, SOX17,
RBBP4, MIR22, BCL6, MIB1, SPOP, RBPJ, KLF4, SUV39H2, U2AF1, SIX4, HDAC9, CHD4, SMARCA4, MYC, ADRM1, SIN3A, TRIM10, UBN1, TRIM26, TRIM15, SUMO3, RASGRF1, SUMO2, HOXB1, TBX3,
STAG3, DNMT3L, ASCL2, ETV6, TWIST1, HOXC13, FLI1, VIL1, STRA8, EGLN2, SETD7, TAF8, CHAF1A, DDB1, RNF168, HDAC7, ZP2, MNX1, MPL, SNRNP200, PRMT2, STMN1, CYP26A1, DNMT3A, STAT5B
